Transcription factor: Rorc (RAR-related orphan receptor gamma) (part 1 of 3)
Species: Mus musculus
Database: TFLink, small- and large-scale evidence

Targets (7521):
Agtpbp1, Mbtps1, Tbccd1, Pgs1, Atp5pf, Fbxo30, Asb7, Thoc6, Nprl2, Psmb5, Fancl, Nop53, Mrpl52, Tapbp, Bcl7b, Trib2, Bcs1l, Cmtr2, Fibp, Ccdc163, Mthfd2l, Pgam1, Ucp2, Slc31a1, Bag1,
Serpina5, Tnfaip1, Rps28, Diaph1, Poldip3, Rarres2, Tjap1, Zfp94, Snrpa, Ctnnb1, Acot8, Sec61a1, Hmgxb4, Tnrc6a, Plxnc1, Nuak2, Mtrex, Zswim3, Ca11, Rmnd5b, Rad51c, Mafb, Apoo, Ugt3a2, Katnb1,
Fcf1, Rnf6, Raf1, Mlst8, Zfp874a, Man2b2, Irak1, Dmac1, Nt5m, Ndufa11, Lpcat4, Tigar, Topors, Nisch, Gask1a, Dusp19, Cyp2d26, Hnrnpab, Ccdc51, Sh3tc1, Batf2, Capn5, Snrpd2, Trmt5, Sf3b1,
Bsdc1, Sbno1, Sema4b, Pde4c, Crtc1, Kat5, Tsga10, Usp22, Erfe, Stam, Zc3hav1l, Mink1, Aldob, Bud23, Mrpl18, Yju2, Ube2d2a, Usp6nl, H2-K1, Tbc1d12, Rac3, Mrpl51, Serpina1d, Atp6v0c, Styxl1,
Mcub, Megf8, Ca13, Irf9, Zc3h12c, Edem2, Ak6, Plppr2, Ppwd1, Urm1, Adprs, Garin1a, Clcn6, Nhlrc2, Rbmxl1, Gm4861, Gm44503, Rbm4b, Rtf2, Lyzl6, Ppp1ca, Kmt5c, Hrob, Rnf169, Ccnyl1,
Cybc1, Nemp1, Rnf216, Usp30, Cyth2, Zfp141, Erp44, Cuedc2, Akirin2, Dcaf11, N4bp2, Pold3, 9430015G10Rik, Zc3h8, Nek7, Cdc42bpb, Aldoa, Ppp3ca, Arap2, Rbm6, Mrps35, Ttll4, Rprd2, Ufsp2, Ppm1a,
Ctso, Rrp9, Hlf, Ghitm, Actn4, Frmd4a, Ufl1, Daam1, Zscan2, Coq5, Decr2, Atg13, Fth1, Yif1b, Sbds, Tomm40, Prelid2, Dusp2, Lrig2, Yeats4, Nfib, Rbm47, Kdm2b, Pak1ip1, Rps16,
Polr2b, Abhd15, Znhit2, Fam53b, Bbc3, Ap2a1, Acox3, Pcgf2, Rab4b, Dclre1b, Tet3, Serpinb9, Igtp, Rpl35, Sco1, Ctns, Kif9, H2bc12, Ssu72, Mff, Uck1, Prkch, Cebpd, Arl6ip1, Cyb561a3,
Spon2, Prxl2a, Dffa, Sgta, Nlk, U2surp, Dnaja2, Itga2b, Ezh2, Atp8b2, Trak2, Nckap5l, Fnta, Abt1, Dhx16, Slx9, Gps2, Abtb1, Magohb, H2ac12, Stxbp4, Ccdc78, Ndel1, Zc3h12d, Fam76a,
Pacsin2, Hivep2, Setd1a, Top3a, Bcap29, Ccdc62, Amy1, Ccdc89, Ndufb10, Strap, Plk1, Gtf2ird1, H2ac13, Tmem125, Ccna2, Sel1l, Pkn2, Mycbp2, Zdhhc18, Gla, Scnm1, Arfip1, Eif4a1, Tram1, Cox7a2l,
BC024978, Ddx55, Rbmx, Enoph1, Ccdc148, Chmp4b, Ces1c, Ccnd3, Efna3, Tprkb, Usp31, Ugt1a6b, Pomk, Cmpk2, Gsta4, Atp10a, Mrps18b, Fbxl5, Arf6, Nsun6, Phtf1, Atp1a1, Rsrp1, Nfs1, Isg15,
Hif1a, Oser1, Trim3, Lsm8, Rpl12, Taf3, Shoc2, Id1, Fam161b, Naa38, Rufy3, Fam8a1, Stk11, Mocs2, Npas2, Eif3h, Kifc2, Hmgxb3, Arpc5l, Epb41l1, Mtg2, Tomm7, Zhx3, Trp53rkb, Fgfr3,
Zfp395, Orm2, Mrpl10, Smg5, Trim28, Uqcc3, Mapk11, Nlrx1, Amacr, Neurl4, Copg2, Hdac5, Cacng3, Ripor3, Dio1, Kpna6, Stap2, Rad54l2, Hipk4, Tmem147, Bcl10, Rbm8a, Ufsp1, Opa1, Dclre1a,
Gm26938, Crebrf, Csde1, Cenpi, Ticam1, Atg3, Ubr5, Psma3, Jak1, Pld2, Zfp58, Fcgr3, Ndufv2, Got1, Scrn2, Mrpl3, Ppp1r7, Dgka, Slfn9, Styx, Slc4a11, Tesk1, Mmadhc, Llgl1, Rfxap,
Csnk1g2, Ppp2r2d, Tbc1d31, Neu1, Serac1, Brd9, Map2k6, Rbpj, Snapc5, Larp4b, Psme3ip1, Pdlim2, Nde1, Naglu, Kcnk10, Tspyl2, Ppox, Acox1, Ppat, Crebzf, Lyrm7, Gm42957, Epg5, Tnfrsf18, Tgds,
Ppp1r15a, Plin2, Samd10, Pnn, Rad50, Pde7a, Nipbl, Taf11, Cfap20dc, Zfp111, Ndufa6, Klhl20, Creld2, Mrps12, Zdhhc8, Insr, Aldh8a1, Szt2, Gfra1, Eeig1, Zap70, Cyth4, Yif1a, Lrp10, Tbc1d8b,
Fbxo22, Cyp2d40, Msi2, Cfap20, Tmem67, Tut4, Rnf111, Zfp747, Rorc, Fbxo31, Samd1, Pten, Csrp1, Surf6, Kctd2, Elob, Tespa1, Qki, Nxf1, Tfip11, Mgat5, BC106179, Paxbp1, Ndufv3, Glul,
Atp5f1d, Entpd1, Stk24, Tmem70, Lsm5, Strn3, E2f3, Spink10, Pcdhgb6, Nr1h4, Polr2g, Coq4, Rps14, Ube2o, Hemk2, Aarsd1, Trbj2-1, Nicol1, Ganc, Cdc42ep3, Emp1, Tmppe, Ipmk, Cep57l1, Fabp1,
Trappc6b, Akr1c19, Cdc23, Esrp2, Cidea, Gopc, Mindy3, Slfn14, Ndc80, Usp36, Nop10, St8sia5, Rhoq, Mad2l2, Mrps26, Tmem18, Ccdc174, Tigd2, Rbm5, Hcfc1r1, Pianp, Slco1a7, Eif4enif1, Ppie, Rsf1,
Cgn, Tedc2, Rpl10, Mipep, Cdk12, Zfp384, Ifi203, Rnf149, Myo1b, Srp19, Efnb1, Atp8a1, Vps37b, Phyh, Efna4, Il21, Mcm4, Atf1, Cep128, Disp3, Lipe, Depdc7, Wsb1, Slc24a3, Ltbr,
Rps24, Agbl5, Adap1, H13, B9d1, Zfp74, Rcor3, Epb41, Lins1, Dcun1d1, Plxnd1, Hsdl2, Zc3h4, Hnrnpa2b1, Ccnh, Mbd6, Snrpb, Sytl1, 1700064H15Rik, Ptpn22, Cox15, Med18, Prcp, Acvr1b, Nadsyn1,
Rnf114, Kremen1, Mxi1, Dpy30, Cdk7, Cbr1, Pcdh7, Pxdc1, Aamdc, Morc2a, Atxn1, Mzf1, Gip, Il24, Slc22a5, Epha1, Mrpl42, Dus3l, Mei4, Wdr26, Mrps18a, Chmp7, Rnpep, Letmd1, Mllt11,
Pds5a, Ralgapa2, Rpl5, Dglucy, Acad9, Mplkip, Flad1, Bbs2, Dmxl2, Atxn7l3b, Cblb, Tmem94, Pank1, Igsf8, Fbxw8, Bcl2a1b, Gm9958, Fanci, Dnmt3a, Nsg2, Mtdh, Ptpn7, Ang, Mtmr4, Ing4,
Ces1d, Ikzf3, Slc38a9, Phb1, Gpr155, Cox18, Lrrc8d, Fam107b, Socs2, Bloc1s5, Yars1, Ndufb8, Bloc1s2, Smg1, Gpaa1, Mllt3, Card19, Ascc2, Atp6v1a, Srsf10, Armc1, Sh3pxd2a, Sumo3, Tmed3, Cdr2,
Rbm39, Rplp0, Cacybp, Apoc2, Dnajb9, Ube3a, Spsb4, Arsa, Cyth1, Ints13, Bub3, Mpnd, Ifit2, Ube2e2, Rgl3, Calu, Gtpbp3, Ikbke, Ninj1, Gjb1, Rab40c, Lipg, Wdr41, Alg2, Cdkn2d,
BC029722, G3bp2, Zzef1, Gbp10, Fastkd5, Aqr, Jagn1, Timm50, Katnbl1, Mkln1, Kctd5, Slc25a27, Cfi, Nsun5, Il23r, Phf14, Hspbp1, Lekr1, Cdkal1, Phf13, Lzts3, Kat6b, Ctu1, Hdgf, Ccdc43,
Polr3a, Ubl3, Alkbh3, 4930524J08Rik, Klf7, Igkc, Nab1, Timm13, Wasf1, Trub2, Map3k7, Rcor1, Ces2c, Ift74, Cacng2, Zmym6, Msto1, Top3b, Cbs, Gid4, Ubac2, Ccdc63, Gfpt2, Cpsf1, Mrpl48,
Borcs6, Man2a2, Septin9, Hscb, Mcee, Ddx46, Ddx3y, Ints9, Stxbp6, Ampd2, Efcab7, Nupr2, Fbxo27, Glt8d1, Osbpl1a, Arhgap22, Ppme1, Dusp6, A530016L24Rik, Dram1, Nudt9, Otub1, Slc35e4, Tigit, Mex3b,
Anxa2, Coq2, Srsf9, Rnf8, Gbp7, Cyp2c37, Map3k10, Gan, Rab27a, Snx9, Dst, Ptpa, Myl4, Chd8, Dbp, Atp2b1, Ap2s1, Senp3, Cep19, Scly, Rnft1, Cfap54, Akap7, Asah1, Glis3,
Stip1, Rpa1, Auh, Clp1, Gstp1, Glmp, Itga1, Il17rc, Mafg, Zfp213, Palld, Cenpn, Mad2l1bp, Nphp3, Ddr1, Prpf40a, Gorab, Zfp180, Retreg2, Prdx6, Arih2, Commd7, 2410002F23Rik, Setd5, Gga3,
Mgrn1, Hectd1, Arhgap24, Map3k4, Cxcl11, St3gal2, Atp6v0d2, Mta2, Stk40, Deptor, Inava, Sez6, Kdsr, Bhmt, St3gal5, Map7d1, Atf6, Bola1, Gosr1, Zfp276, Cct6b, Slc39a4, Lta4h, Shc1, Fastk,
Synj2bp, Wdr93, Csnk2a1, Nans, Slu7, Bicdl1, Zfp260, Col15a1, Smim12, Ogfod3, Vrk1, Kyat1, Tk2, Lyrm9, Fbxl18, Mettl17, Slc35f5, Tmem208, Specc1, Ephx1, Isca1, Cuedc1, Ctdsp1, Atp5po, Slc30a5,
Nr1h3, Lingo1, Eml6, Zfp87, Rps8, Pyroxd2, Arhgap35, Rnps1, Baz1b, Nos1ap, Hnrnpk, Aacs, Ado, Xrra1, Osbp, Rrm1, Mepce, Mtor, Atp5mg, Nmbr, Mtrf1l, Mrpl58, Polr1f, Lrba, Gprasp1,
Tst, Fos, Qdpr, Wipi1, Wdr3, Rsu1, Ift46, Gtf2i, Tpp2, Phkg2, Edc3, Vps50, Dusp23, Slc25a3, Prn, Zfp709, 9130213A22Rik, Rpl21, Avl9, Hells, Fip1l1, Yy1, Fitm2, Slc25a23, Shroom3,
Tut7, Acad12, Cnksr1, Chpf, Cd47, Zfp866, Ppp2r5d, Tmem33, Prkcz, Trmt11, Flcn, Tmem237, Flt3l, Chrac1, Sack1d, H2-DMb2, Rexo4, Stil, Tmem116, Cldn3, Vegfa, Gpr176, Zfp39, Nfkb2, Mga,
H2ac15, Zfp319, Sh3gl1, Abcg8, Ddx41, Spdl1, Yae1d1, Snx3, Rhoa, Msl2, Cyp2b10, Inhca, Exoc5, Myo3b, Tubb2a, Lrrc42, Kmt2b, Vcam1, Ankhd1, Zfp707, Psap, Aaas, Lrig1, Kat6a, Aars2,
Adcy3, Dnali1, Slco2b1, Zfp518a, Arhgef1, Txndc9, Antkmt, Tob2, Slc15a4, Psmb6, Npm2, Lsm14b, Vat1, Tmsb10, Dbi, Sft2d2, Eif2ak2, Arid2, Slc22a30, Smg7, Pcdhgb7, Zdhhc4, Ppp2r1a, Rhd, Gcn1,
Pink1, Rpl36a, Slc39a11, Sack1f, AW146154, Pagr1b, Ifitm3, Ccdc18, Psmg1, Pcnx2, Isg20l2, Pusl1, Utp3, Dcxr, Egln3, Lmf2, Atf4, Prorp, Ercc6l2, Sphk2, Zfp768, Aox3, Spcs3, Pithd1, Trbv1,
Zfp748, Hyou1, Ric8b, Grk5, Abi2, Sdha, Calcoco1, Kptn, Vcpip1, Myg1, Bms1, Gabbr1, Tpd52, Zc3h10, Gdf5, Sik2, Tnrc6b, Nlrp12, Rnd3, Gtf2ird2, Tie1, Tmed8, Naa60, Cc2d1b, Ube3c,
Cpeb4, Dhrs4, S100pbp, Atp5f1a, Gphn, Gale, Pmel, Fam98a, Nvl, Hdac1, Suds3, Micu1, Gtf2e1, Tec, Abcf1, Fam227b, Cnppd1, Cntn2, Fxr2, Cln3, Gpn2, Tsn, Rab3gap2, Cilk1, Dpys,
Chka, Yju2b, Morc3, Wdhd1, Odc1, Usp15, Smu1, Cs, St7, Lamp1, Itgb1bp1, Bzw1, Tas2r140, Nme5, Yipf1, Gm49342, Dnajb6, Trappc10, Pank3, Gstt2, Nucleolin, Txndc12, Pknox1, Nsrp1, Snip1,
Casd1, Atg5, Rap1b, Rab11fip2, Ier2, Nfkbil1, Smim7, Eif2d, Pals2, Rae1, Zswim9, Gpkow, Gtf2b, Zc3h6, Grep1, Chordc1, Decr1, Trbj2-5, Pyroxd1, Stat6, Wdr70, Rps18, Actr3, Zc3h14, Ddx39b,
Cyp3a13, Kansl3, Pemt, Srsf3, Cnot2, Trbj2-7, Siae, Nol10, Psen2, Gys2, Kcnk5, Smc3, Mettl25b, Ppp2r3c, Fam187b, Slc7a5, Ccdc50, Tbca, Pola1, Skic3, Xylt1, Mia3, Taf6, Grcc10, Rhob,
Rbms2, Abca1, Acat2, Acaa1a, Exosc2, Pigr, Kctd13, Zfp493, Ip6k2, Pms1, Efl1, Gadd45b, Hmbs, Itpkc, Pikfyve, Cfap97d1, H2ac6, Hibch, Sf3a2, Trip11, Slc35d2, Arl6ip4, Sar1b, P3h4, Oscp1,
Prorsd1, Cebpz, Rnf141, Qtrt2, Invs, Glb1l, Vav1, Klhdc7a, Dennd5a, Nit1, Fam120a, Grb2, Hat1, Wrap53, Rpl10a, Mon1b, Pde4b, Nsmf, Plaa, Cd55, Btbd19, Gpatch2l, Cep170b, Vcpkmt, Ankrd27,
Marveld1, Serpinb12, Tdp1, Fbxl3, Pex11a, B3galt6, Tomm20, Atp5me, Ubn1, Cbx1, Prrc2a, Il2, Mesd, Rangap1, Nfia, Srrm1, Pxylp1, Lyrm4, Gstm6, Trmo, S100a4, Faap20, Gtse1, Prc1, Cd302,
Mtmr9, Arhgap11a, Mob2, Hpd, Btla, Greb1l, Dnajb5, Uba5, Rpl18, Dph1, Ttc24, Gtf2h2, Clptm1l, Atl1, Zfp11, Dazap1, Fgd3, Stau1, Banf1, Panx1, Pnpla7, Fgfr1op2, Gltp, Clasp1, Adh7,
Ccndbp1, Man2a1, Mat2a, Rnf5, Nckap1, Prdx5, Utp14b, Mrps27, Tdrd3, Abhd18, Fosl2, Clcn2, Mrps30, Hltf, Tti1, Tesk2, S1pr2, Cactin, Eef2, Itpripl1, Spty2d1, Bcl2a1d, Fubp1, Cpne1, Uck2,
Phf7, Erlec1, Malt1, Bik, Gtpbp6, Igbp1, Sac3d1, Gas2l3, Slc6a12, Vcf1, Fahd1, Keg1, Ice1, Tsen34, Cenpx, Shb, Gm21981, Fggy, Fut8, Vps16, Smc6, Unc13a, Jun, Clu, Hs6st1,
Rnaseh2a, Cfhr4, Rsad1, Polr1a, Shmt1, Lonp2, Elf1, Arl1, Nudt12, Hnrnpa3, Ift43, Crlf3, Scaf8, Notch1, Zfp236, Sphk1, Nxt1, Zfp386, Pdik1l, Lztfl1, Cyb561d1, Hemk1, Supt5, Relch, Mrpl35,
Tmem222, Smarcd2, Boll, Nebl, Hsp90ab1, C3, Mettl9, Dusp22, Slc3a1, Klrc1, Golt1b, Pcyt1a, Cyb5b, Ccdc38, Upf2, Pgbd1, Tpgs1, Gm28036, Farsb, Rgs3, Ift70a1, Hsd17b13, Asb15, Csnk2a2ip, Dynlt2b,
Rasa3, Slc72a1, Nmnat1, Gm10392, Il6st, Phb2, Sinhcaf, Gcfc2, Asb1, Zng1, Pex6, Cyb5a, Rgs14, Ints5, Apoa2, D630039A03Rik, Rassf6, Tnfrsf1b, 4933427D14Rik, Mrpl53, Il4i1, Nasp, Oxnad1, Ago3, Chmp6,
Borcs8, Gas2l1, Agpat3, Suco, Hspa8, Gm28557, C1qbp, Acvr1, Kat14, Mocs3, Rpl27a, Ndufaf7, Zpbp2, Mrps5, Zfp81, Slc30a3, Gm20422, Rps10, Arf4, Nudc, Pxmp2, Eva1a, Slc25a51, Scamp4, Bcor,
Nrros, Wwox, Cyb5r4, Tmem163, Mad2l1, Mtmr2, Acsf2, Mrpl19, Gbp11, Cd44, Nudt21, Malsu1, Luc7l2, Tamm41, Tipin, Amot, Cep120, Prr29, Rela, Mx2, Exd2, Maf, Gorasp1, Tmem184a, Traj37,
Snai3, Mipol1, Rpl15, Fam13a, Cmtm3, Uhrf1, Stk36, Czib, Rpl7a, Dbf4, Ca8, Cab39, U2af2, Icam1, Abhd17b, Fryl, Atxn7l2, Plekhh3, Tmem43, Acot4, Ccr7, Piezo1, Tinf2, Pigo, Psmc1,
Pter, Ncoa4, Smarca4, Lrrc46, Paxip1, Cd320, Cdin1, Kif20b, Zbtb37, Gpd2, Pef1, Zscan12, Amz2, Cic, Spag7, Slc25a30, Dnajc3, Gsta2, Stkld1, 1700010I14Rik, Hipk3, Slc15a3, Trpt1, Cyp2c54, Prkcb,
Cramp1, N4bp1, Med29, Ilkap, Cwc15, Baat, Grap, Ypel5, Fdft1, Tmem198b, Pbx3, Fancf, Rpl28, Zbtb7a, Zfp143, Ccser2, Nup85, Trp53rka, Plcg1, Cpsf6, Snx30, Plekha1, Maea, Prkce, Gpr171,
Urb2, Dnaaf1, Ndufv1, Pex5, Tm9sf3, Cnksr3, Psma5, Usf2, Mettl5, Mylk3, Sephs2, Ahsa2, Dctpp1, Ldb1, Mnat1, Rpl22, Gm21985, Mthfd1l, Ly6e, Clk1, Exosc5, Selenoh, B3galt4, Gm10715, Gm28042,
Dyrk1a, Rbm17, Chchd10, Gk, Vdac1, Mbd4, Cnot10, Ddx20, Trmt10c, A630076J17Rik, Ifngr1, Nbn, Nr3c2, Zmiz2, Cdk14, Tmem167b, Odad1, Akain1, Mterf4, Hmbox1, Cep83, Slc25a17, Cep57, Braf, Mterf3,
Gba1, Tnfrsf9, Raph1, Tada3, Hmgb2, Dpy19l4, Tceanc2, Sec63, Zcchc9, H1f1, Prdm9, Gabpa, Slc30a1, Hectd2, Get3, Snx1, Mtnd3, Tha1, Alg12, Trbv12-1, Aspm, Cxxc1, Tzmp1, Zfp607b, Snx21,
Dcst1, Med26, Rfk, Tmub2, Cert1, Nploc4, Pmepa1, Ercc3, Myo1e, Mri1, Mtmr6, Nfe2l1, Cep170, 2810408A11Rik, Nrg4, Slc39a10, Ptges2, Tomm40l, Sardh, Naprt, Tle4, Ggt6, Recql, Fbxo34, Tpd52l2,
Miip, Teddm2, Fmc1, Prpf39, Ap3s1, Zfp668, Tnfaip8, Zbtb5, Caml, Vpreb3, Tbc1d17, Ncapd2, Nol7, Abcg5, Med17, Med4, Slc37a1, Mfsd1, Ddah1, Timm10, Epb41l4b, Sh2d3c, Ptp4a1, Ccr9, AI854703,
Dedd2, Dnajc5, Naa30, Tmem242, Npm3, Vwa2, Col27a1, Mtcp1, 2310057M21Rik, Gsta3, Cdk17, Slc22a28, Gzmb, Casp9, Zhx1, Tcp1, Ush1g, Ttc12, Dtwd1, Znhit3, Zfp93, Ca2, Prpf4, Triap1, Esyt2,
Jade1, Calr, Actg1, Rfxank, Slc25a40, Fnip1, Ddi2, Atad3a, Phip, Pitx3, Ndufa10, Micos10, Extl2, Slc2a1, Rps5, Mlkl, Smarcal1, Unc93b1, Arid1a, Omd, Parl, Mbd3, Atg4a, Ube3d, Art4,
Atad2b, Tmem109, Gm10153, Ctla2b, Iars1, Chfr, Aasdh, Cox17, Dnajc13, Dnajc10, Uqcrc1, Napa, Mn1, Fhit, Sptan1, Tspan33, Ubxn2a, Hadha, Lrp6, Cfap52, Tbx3, Atg16l1, Plekhm3, Jmjd1c, Myo7a,
H2bc18, Pnrc1, Ptpn5, Nt5dc3, Tpi1, Tpk1, Dpf2, Ntmt1, Rev1, Txnl1, Pole, Slc43a2, Tmem267, Syf2, Zfp410, Uqcc6, Mpv17, Rab11b, Spart, Txnip, Dennd4b, Slc1a4, Rpl19, Aimp1, Atp2c2,
Mre11a, Mgme1, Hspb6, Dcaf17, Ebpl, Acad11, Ggt7, Rabgap1, Ccng2, Dctn2, Tmub1, Gxylt1, Mvp, Utp20, Polr2m, Zbtb8os, Zfp182, Isg20, Ppp6r1, Catspere2, Gm3625, Gdf9, Ranbp2, Adh5, Hmgn2,
Stimate, Srfbp1, Lrsam1, Stard10, Hsd17b8, Irgq, Amdhd1, Mmp10, Gstm4, Vmn1r215, Kmo, Rnf182, Slc26a8, Ocel1, Ibtk, Nrdc, Galk1, Dnm1l, Blm, Zfp950, Rida, Trim12c, Mthfd2, Igfbp4, Atg4d,
Thoc1, Slc9a8, Ociad1, Arb2a, Meis1, Dnaja1, Nostrin, Cdk10, Dut, Alas1, Spred1, Lacc1, Mapt, Stk11ip, Scfd1, Mycl, Zfp994, Chtf18, Gm42878, Ythdc1, Smurf1, Tnpo1, Tbck, Rps27, G2e3,
Amdhd2, Amt, Anapc16, Kdm5b, Lck, Tbc1d14, Mrps28, Fbxw11, Lyrm1, Irf3, Kif2a, Mknk2, Pgd, Fgl1, Atp5pd, Cenpo, Ifrd2, Macrod1, Cend1, Ptov1, Fpgs, Neil3, Gatd1, Trappc14, Gm14403,
Ece2, Khdc4, Josd1, Mapkapk3, Ptpru, Ostf1, Ubox5, Daglb, Krtcap2, Ube2q2, Nt5c2, Mef2c, Nob1, Ido2, Caprin1, Cyp2j5, Pdcd5, Ecd, Ccdc25, Psph, Ptgs2, Rab5b, Fyttd1, Nop56, Ccar1,
Nsmce1, Dop1b, Fyco1, Ptgr3, Zfp629, Plekhb2, Bcl9, Fam174c, Mzt2, Bend3, Kctd3, Rras, Ralbp1, Csnk1d, Entr1, Wdr37, Rnf138, Bptf, Klhl6, Iqch, Tpp1, Atp5mc1, Coil, Saxo2, Prr12,
Mmd, Tmem82, Tssc4, Sp1, Tmem154, Dynlrb2, Set, Ccdc88c, Lgr4, Vti1a, Eif5b, Dlec1, Mrpl27, Agxt, Rpp14, Eif1ad, Cdk5rap3, Cplane1, Enpep, Kifbp, Lcp1, Cox20, Catsper2, Sf3b3, Dph5,
Dnai7, Hnrnpu, Ift56, Zbtb7b, Snw1, Pdk2, Coa4, Aff1, Gorasp2, Tmsb4x, Psmd1, Zfp467, Gm29609, Rabggta, Cdc123, Klhl28, Itpr1, Cdca5, Mical2, Etv4, Trim59, Fbxo38, C8a, Xrn1, Mapk1ip1l,
Ptprc, Cep95, Npepl1, Srpra, N4bp2l2, Cars2, Dhcr7, Adprh, Pex16, Dnah6, Fam222b, Otulin, Ints8, Per1, Zfp513, Gm10720, Dpcd, Metap2, Surf2, Junb, Polr2a, Wipi2, Nfkbie, Spcs2, Upp2,
Mrpl13, Lhx1, Tpm1, Mrm1, Odad3, Gpatch8, Cd160, Myc, Ppp1r14b, Tcf21, Rprd1b, Mmaa, Nup35, Cyb5d1, Lmbrd2, Kif3b, Higd1a, Mnd1, Srd5a3, Gpr132, Ccl25, Cog3, Usp42, Atp6v1e1, Grb14,
Arl2bp, Rab26, Slc23a3, Pign, Lrrc14, Hes6, Lta, Ikzf4, Mul1, Dync1i2, Ifngr2, Zfp112, Mtmr12, Srrm2, Slc25a33, Mideas, Atp6v1f, Gm26965, Ankrd44, Trp53i11, Mrpl30, Dip2b, Tarbp1, Cmpk1, Brcc3,
Pinlyp, Sipa1l1, Usp2, Pphln1, Idnk, Eef1akmt3, Fam98b, Gna14, Selenoi, Zc3hc1, Atp5pb, Ttc27, Usp47, Fmnl1, Ripor2, Zfp383, Rgl1, Serpinf2, Ifih1, Clhc1, Sirt4, Atrnl1, Prpf19, Nip7, Ipo8,
Sema6c, Cul2, Ulk1, Chic2, Cdan1, Castor2, Nr1h2, Ddx19a, Fto, Chtf8, Rps2, Dnm2, Nt5c3, Cpsf7, Apba3, Wdr48, Riok3, Igf2bp3, Sash1, Dnhd1, Aspscr1, Kctd20, Inpp5e, Foxp1, Slc25a39,
Gas2, Rsrc2, Lamtor5, Serf2, Cers6, Gm20431, Nkap, Tff1, Osgep, Xpc, Washc3, Pax5, Khdrbs1, Zfp638, Tollip, Sgms1, Vamp4, Thoc3, Bmp2k, Trim45, Ndufs4, Slc12a7, Prpf31, Atp5mc2, Vps4b,
Nars1, Jak3, Slc25a25, Ahi1, Grid2ip, Rbbp7, Mrpl50, Idh3a, Nat8f1, Zbtb44, Fgb, H2az1, Pmvk, Kcnip2, Tspan17, Zfat, Kdm3a, Commd5, Gfus, Skp1, Fkbp3, Mrpl54, Lbr, Bccip, Gpt,
Smarce1, Bmf, Mmp9, Cerkl, Tmem138, Ly6g2, Angptl3, Homer3, Steap4, Dlat, Hsf2bp, Dnah17, Mettl8, Kiaa0895, Hycc1, Rhbdd1, Mphosph10, Nprl3, Slco1a1, Cyp39a1, Fcna, Zcchc8, Gnl3, Smim3, Ppp4r3a,
Fam20b, Jak2, Primpol, Kazald1, Lmnb2, Srsf4, Wbp11, Mical1, Rapgef1, Echs1, Lrpprc, Snx16, Zfp148, Brd4, B3galnt2, Zfp830, Sharpin, Col1a1, Yipf2, Ppt2, Tsen15, Gm17490, Sec24a, Pigl, Eme2,
Ccdc9, Mtln, Zswim1, Pagr1a, Gin1, Incenp, Id3, Cxcl10, Satb2, Mbtd1, Best1, Taf9, Pofut1, Mrps34, Gfod1, Rgs16, Ring1, Elp3, Celsr2, Hmmr, Pdcd1lg2, Ttll11, Ccdc86, Zbtb12, Chchd5,
Zbtb40, Zcchc7, Wtap, 4921504E06Rik, Togaram1, Rffl, Proser3, Lbhd1, Hic2, Plaur, Gng5, Fancc, Dnajc30, Pigv, Zgpat, Clic4, Zfhx2, Dnajc15, Gnai2, Rpl23a, Setd6, Prop1, Jpt1, Jmy, Ppp1r8,
Rab6b, Nrbf2, Cul4a, Ormdl2, Dph6, Smpd1, Cc2d1a, Ankrd60, Abhd6, Tfeb, Rsrc1, Nrf1, Gm2a, Rad9b, Wdsub1, Emc3, Dido1, Gtf2e2, Cct5, Spef2, Akt1, Cltc, Klhl15, Atl2, Arhgap39,
Ppia, Lats2, Mrpl21, Ftdc1, Sumo1, Rab24, Tmem191, Dgkq, Pum3, Brpf3, Dop1a, Ggnbp2, Nsun4, Hsdl1, Wdr7, Rad51ap1, Cdkn2aip, Tmem259, Zfp865, Dnajb11, Ssbp3, Ly9, Cgrrf1, Hgd, Spag9,
Asxl2, Mxd3, Snf8, Scn1b, Tox2, Cdk6, Ifi211, Foxk2, Wdr38, Hsd11b1, Qser1, Mynn, Polr1h, C8g, Ciao2b, Tbc1d10c, Brix1, Ttc19, Smc4, Timm22, Hist1h2ap, Tmem183a, Rpl3, Knl1, Abhd2,
Tstd3, Ttc33, Lig4, Agfg2, Babam1, Tra2a, Cnn3, Prpf6, Cabyr, Dffb, Hspa5, Trim17, Gpc2, Hexd, Cacnb3, Cul1, Preb, Cyb561d2, Tlk2, Tcf25, Tmem106b, Dpysl2, Ube2q1, Rb1, R3hdm1,
Ube2f, Rpl11, Ccni, Tap1, Ifi35, Lyar, Cct8, Telo2, Rbm3, Ikzf2, Prpf4b, Acacb, Rad54b, Rcc1l, Tab2, Exoc1, Srpk1, C1rl, H1f4, Idh1, Diaph3, Lsm4, Plekhg2, Wwp2, Ergic1,
Sf1, Rpl37a, Dtx4, Zfp746, Afp, Mrpl22, Rrp1b, Cd2bp2, Ipo9, Ntn3, Zfp617, Majin, Stat3, Gramd4, Fdx2, Ankrd10, Supt6, Smarcc2, Ywhah, Eif3e, Polr2l, Immt, Golgb1, Dhx29, Nudt5,
Dcph1, Lpar6, Apoh, Scai, Psma6, Pes1, Tfdp2, Plscr2, Coro2a, Ciao2a, Fem1b, Large2, Zbp1, Mtnd5, Nod1, Amn1, Hnf1a, Fdxr, Rab32, Uap1l1, Rpl24, Derpc, Mok, Rhbdd3, Epo,
Pex10, Mrpl2, Iqgap1, Map1lc3a, Zfp961, Grwd1, Herc6, Taf7, Sbk1, Retreg1, Tlr11, Phf21b, Ndufaf3, Dennd3, Efcab11, Ebag9, Zfp207, Arhgap30, Pcgf5, Mapkbp1, Zfp280d, Eif4e2, Sra1, Eml4, Syne2,
Colgalt1, Rbks, Ciz1, Ttc17, Impdh1, Cse1l, Lrrc41, Fam162a, Lgals3bp, Ugcg, Tmbim6, Sh3yl1, Rrp36, Oxsr1, Pde11a, Zfp27, Gpx1, Mif4gd, Atxn2l, Ppp1r35, Gsk3a, Pclaf, Poc1b, Ubn2, Senp1,
Dcun1d3, Gba2, Lin9, Cfh, Desi1, Ccdc150, Rbl1, Tomm70a, A130057D12Rik, Ngrn, Exoc3, Nsl1, Trim7, Commd1b, Fhl3, Fbl, Stk39, Map3k6, Parp3, Efhb, Sirt6, Lamc3, Cdipt, Mrrf, Ap1m1,
Eif4g3, Rab11a, Vars2, Stk10, Ddhd2, Entpd8, Mprip, Acbd5, Ppp1r13b, Mtr, Mks1, Rigi, Tcf7l2, Maskbp3, Zbtb22, Glud1, Add3, Acox2, Fcho1, Kcnq3, Mcl1, Rpl29, Txlnb, Gmeb1, Slc30a9,
Dtwd2, Nabp1, Zfp273, Sbf2, Dixdc1, Cycs, Ramp2, Trip6, Ccdc107, Krt8, Tma16, Dyrk1b, Trex1, Birc6, Marchf6, Ikbip, Pfkp, Aar2, Ppp4c, Dcun1d2, Prpf40b, Gak, Glce, Aamp, Trmt9b,
Klhl12, Dnaaf5, Rarg, Arf1, Ifit1, Ppp1r12a, Zfp719, Scrib, Lmf1, Fbxw4, Mfap1b, Qpctl, Zcchc4, Itm2b, Tmem198, Cox7a1, Rbp4, Ptpn1, Zfp36l1, Snx7, Cntd1, Elovl6, Rarb, Dusp18, Zxdc,
Brf2, Phf3, Ctsa, Ccdc66, Ccdc122, Gsk3b, Trappc2b, LTO1, Klhdc1, Arhgap19, Adra1b, Il1rap, Emsy, Xaf1, Repin1, Khsrp, Zbtb48, Cln5, Mief1, Armh3, Trib1, Tsc2, Atf7ip, Dph2, Ugp2,
Tlcd1, Ptdss2, Rnaseh2c, Adam17, Ankrd13a, Uba6, Arpc5, Prcc, Ppp4r1, Rnf166, Wdr75, Psmd14, Fzr1, F2, Tgtp2, Paip2b, Slc45a4, Chek2, Rcan1, Rpl9, Cdkn1c, Zfp219, Ilk, Cdk13, Dnase2a,
Nudt4, Grpel2, Bdh1, Mtg1, Mgll, Erlin2, Pjvk, Sult1c2, Irf2, Zfp280c, Pcsk7, Zfp568, Kbtbd8, Arhgef19, Rrp1, Fcgrt, Ube2h, Hectd3, Cd59a, Puf60, Tent4b, Fas, Shfl, Mast4, Rad51d
